Organism: Homo sapiens
Source: Harmonizome dataset GO Biological Process Annotations 2023
Set type: biological process
Association: gene-biological process associations from curated gene annotations
Measurement: association by literature curation

Genes (48):
- AKT1 (AKT serine/threonine kinase 1)
- CASTOR1 (cytosolic arginine sensor for mTORC1 subunit 1)
- CLEC16A (C-type lectin domain containing 16A)
- FLCN (folliculin)
- FNIP1 (folliculin interacting protein 1)
- GAS6 (growth arrest specific 6)
- GOLPH3 (golgi phosphoprotein 3)
- GPR137 (G protein-coupled receptor 137)
- GPR137B (G protein-coupled receptor 137B)
- GPR137C (G protein-coupled receptor 137C)
- HDAC3 (histone deacetylase 3)
- HTR6 (5-hydroxytryptamine receptor 6)
- KLHL22 (kelch like family member 22)
- LAMTOR1 (late endosomal/lysosomal adaptor, MAPK and MTOR activator 1)
- LAMTOR2 (late endosomal/lysosomal adaptor, MAPK and MTOR activator 2)
- LAMTOR3 (late endosomal/lysosomal adaptor, MAPK and MTOR activator 3)
- LAMTOR4 (late endosomal/lysosomal adaptor, MAPK and MTOR activator 4)
- LAMTOR5 (late endosomal/lysosomal adaptor, MAPK and MTOR activator 5)
- LARS1 (leucyl-tRNA synthetase 1)
- LEP (leptin)
- LIN28A (lin-28 RNA binding posttranscriptional regulator A)
- MIOS (meiosis regulator for oocyte development)
- MLST8 (MTOR associated protein MLST8)
- NCKAP1L (NCK associated protein 1 like)
- OTUD5 (OTU deubiquitinase 5)
- PIH1D1 (PIH1 domain containing 1)
- PIK3CA (phosphatidylinositol-4,5-bisphosphate 3-kinase catalytic subunit alpha)
- PIP4P1 (phosphatidylinositol-4,5-bisphosphate 4-phosphatase 1)
- RHEBP1 (RHEB pseudogene 1)
- RICTOR (RPTOR independent companion of MTOR complex 2)
- RNF167 (ring finger protein 167)
- RPTOR (regulatory associated protein of MTOR complex 1)
- RRAGA (Ras related GTP binding A)
- RRAGB (Ras related GTP binding B)
- RRAGD (Ras related GTP binding D)
- SEC13 (SEC13 homolog, nuclear pore and COPII component)
- SEH1L (SEH1 like nucleoporin)
- SESN2 (sestrin 2)
- SIK3 (SIK family kinase 3)
- SLC38A9 (solute carrier family 38 member 9)
- SMCR8 (SMCR8-C9orf72 complex subunit)
- STAMBPL1 (STAM binding protein like 1)
- TELO2 (telomere maintenance 2)
- TREM2 (triggering receptor expressed on myeloid cells 2)
- USP9X (ubiquitin specific peptidase 9 X-linked)
- WAC (WW domain containing adaptor with coiled-coil)
- WDR24 (WD repeat domain 24)
- WDR59 (WD repeat domain 59)

Gene set: positive regulation of TOR signaling
Any process that activates or increases the frequency, rate or extent of TOR signaling. (Gene Ontology, GO_0032008)
Link: http://amigo.geneontology.org/amigo/term/GO_0032008
